Organism: Saccharomyces cerevisiae S288C
Source: Saccharomyces Genome Database phenotype annotations

Genes whose perturbation gives this phenotype (5):
- FAB1 (1-phosphatidylinositol-3-phosphate 5-kinase): reduction of function, classical genetics PMID:9865702
- IST1 (Ist1p): null, classical genetics, GFP-CPS sorting to the vacuole PMID:18032584
- PIK1 (1-phosphatidylinositol 4-kinase): conditional, classical genetics, elevated temperature (37°C) PMID:10567405
- RAV1 (Rav1p): null, classical genetics PMID:15090613
- SAC1 (phosphatidylinositol-3-phosphatase SAC1): conditional, classical genetics, elevated temperature (38°C) PMID:11514624

Further genes annotated to more specific terms (1):
- ATG34 (Atg34p)

Phenotype: vacuolar transport: normal
Transport of proteins into the vacuole.
Child terms with annotated genes: vacuolar transport: normal (sirolimus) (1)
